Organism: Danio rerio
Source: FishEnrichr library Phenotype GeneRIF Predicted zscore
Set type: genes predicted for the term from their co-expression with genes already linked to it

Genes (80):
ackr3b, ajuba, akt2, amotl2a, angptl2b, arf1, bmp2b, boc, cav1, cd2ap, cdkn1ca, cdx4, cemip2, cnn2, col18a1a, crabp2b, creb3l2, ctsk, dld, dlx5a, dusp6, ebf2, ednraa, efnb2b, ephb4b,
erbb2, etv4, fbl, fgf3, fn1a, foxc1a, foxc1b, fzd2, fzd7a, gna12a, gpc4, her1, her2, hes1, id1, igf2b, ism1, jam3b, jupa, krt8, lamb1a, lfng, mdka, meox1, mmp14a,
mmp14b, mmp2, msgn1, msna, myo1cb, net1, nog1, notch3, nrarpa, pard6gb, pdgfra, pdgfrb, pes1, pkd2, plod1a, prdm1a, ptgs2a, sec31a, selenoh, serpinh1b, smad1, smo, sp9, sulf1, tfap2c,
tp63, wls, wnt5b, yap1, ybx1

Gene set: somite border
